Organism: Mus musculus
Source: Mouse Genome Informatics, Mammalian Phenotype annotations of single-gene genotypes

Genes whose perturbation gives this phenotype (3):
- Pdxp (pyridoxal (pyridoxine, vitamin B6) phosphatase): Pdxp<tm1.2Ango>/Pdxp<tm1.2Ango> PMID:30327125
- Slc38a3 (solute carrier family 38, member 3): Slc38a3<m1Ingm>/Slc38a3<m1Ingm> PMID:26490457
- Spr (sepiapterin reductase): Spr<tm1Lex>/Spr<tm1Lex> PMID:18201550

Further genes annotated to more specific terms (1):
Oat

Phenotype: decreased phenylalanine level
reduction in the amount of phenylalanine (2-amino-3-phenylpropanoic acid), an essential alpha-amino acid that is the precursor of tyrosine, the monoamine neurotransmitters dopamine, norepinephrine and epinephrine, and the skin pigment melanin
Identifier: MP:0030698
Synonyms: reduced phenylalanine level
Parent terms: is a decreased amino acid level; is a abnormal phenylalanine level
Child terms with annotated genes: decreased circulating phenylalanine level (1)
